Organism: Mus musculus
Source: miEAA, GO Annotations indirect mature

microRNAs (91):
- mmu-miR-504-5p
- mmu-miR-1198-5p
- mmu-miR-3085-3p
- mmu-miR-31-5p
- mmu-let-7b-5p
- mmu-miR-136-5p
- mmu-miR-466i-5p
- mmu-miR-33-5p
- mmu-miR-27a-5p
- mmu-miR-466k
- mmu-miR-326-3p
- mmu-miR-466j
- mmu-miR-669j
- mmu-miR-182-5p
- mmu-miR-23a-3p
- mmu-miR-669m-5p
- mmu-miR-34a-5p
- mmu-miR-466m-5p
- mmu-miR-195a-5p
- mmu-miR-324-5p
- mmu-miR-196a-5p
- mmu-miR-26a-5p
- mmu-miR-30a-5p
- mmu-let-7a-5p
- mmu-miR-511-3p
- mmu-miR-425-5p
- mmu-miR-541-5p
- mmu-miR-181a-5p
- mmu-miR-380-3p
- mmu-miR-7b-5p
- mmu-miR-16-5p
- mmu-miR-3064-5p
- mmu-miR-125b-5p
- mmu-miR-141-3p
- mmu-miR-7a-5p
- mmu-miR-3089-5p
- mmu-miR-129-5p
- mmu-miR-3105-3p
- mmu-miR-30c-5p
- mmu-miR-3098-3p
- mmu-miR-429-3p
- mmu-miR-449a-5p
- mmu-miR-24-3p
- mmu-miR-15a-5p
- mmu-miR-129-2-3p
- mmu-miR-1912-3p
- mmu-miR-204-5p
- mmu-miR-210-3p
- mmu-miR-1199-5p
- mmu-miR-669f-3p
- mmu-miR-362-5p
- mmu-miR-122-5p
- mmu-miR-503-5p
- mmu-miR-466e-5p
- mmu-miR-10a-3p
- mmu-miR-466h-5p
- mmu-miR-615-5p
- mmu-miR-495-3p
- mmu-miR-19b-3p
- mmu-miR-223-3p
- mmu-miR-3108-5p
- mmu-miR-134-5p
- mmu-miR-3087-3p
- mmu-miR-466p-5p
- mmu-miR-129-1-3p
- mmu-miR-124-3p
- mmu-miR-340-5p
- mmu-miR-466l-5p
- mmu-miR-214-3p
- mmu-miR-135a-2-3p
- mmu-miR-96-5p
- mmu-miR-297a-5p
- mmu-miR-200a-3p
- mmu-miR-384-5p
- mmu-miR-466a-5p
- mmu-miR-758-3p
- mmu-miR-324-3p
- mmu-miR-669i
- mmu-miR-497a-5p
- mmu-miR-466n-5p
- mmu-miR-30e-5p
- mmu-miR-1195
- mmu-miR-9-5p
- mmu-miR-30b-5p
- mmu-miR-466d-5p
- mmu-miR-1187
- mmu-miR-1904
- mmu-miR-1192
- mmu-miR-23b-3p
- mmu-miR-30d-5p
- mmu-miR-448-3p

microRNA set: positive regulation of multicellular organism growth (GO:0040018)
